Organism: Mus musculus
Source: miEAA, miRWalk GO mature

microRNAs (10):
- mmu-miR-124-3p
- mmu-miR-148a-3p
- mmu-miR-17-5p
- mmu-miR-26a-5p
- mmu-miR-29a-3p
- mmu-miR-29b-3p
- mmu-miR-324-3p
- mmu-miR-340-5p
- mmu-miR-541-5p
- mmu-miR-7b-5p

microRNA set: GO0046498 s adenosylhomocysteine metabolic process
